Organism: Homo sapiens
Source: Enrichr library Rummagene transcription factors
Set type: gene sets mined from supplementary tables of open-access papers
Resource: https://rummagene.com/

Genes (273):
A2M, ABCA6, ABCA8, ABLIM3, ACMSD, ACSM5, ADAMTS1, ADAMTSL2, ADH1A, ADH1B, ADH1C, ADH4, ADRA1B, AGXT2, ALDH2, ALPL, ANK3, ARG1, ARHGAP11A, ARHGEF10, ASPN, ASS1, AURKA, AURKB, BCO2,
BIRC5, BMP10, BOLA2, BOLA2B, BUB1B, C1S, C3, C6, C7, C8A, C9, CCBE1, CCDC3, CCDC71L, CCL2, CCL21, CCNA2, CCNB2, CD14, CD302, CD81, CDH19, CDKN2A, CENPM, CFAP251,
CFI, CH25H, CHEK2, CLEC1B, CLEC4G, COL25A1, COL6A1, COLEC10, COMMD4, CP, CPT2, CRHBP, CRISPLD2, CTNNBL1, CUL7, CXCL1, CXCL12, CXCL14, CXCL2, CXCL3, CYP2C18, CYP2C19, CYP2C9, CYP4F3, DCN,
DDX11, DDX11L8, DDX12P, DDX39A, DNMT3A, DPT, DTL, E2F1, E2F2, ECM1, ENG, ENTREP3, ERN2, ESR1, FAM222B, FANCG, FBLN5, FBXL18, FCHO2, FCN1, FCN2, FGA, FGB, FGFR4, FGL1,
FHL2, FMOD, FOLH1, FOLH1B, FOS, FOSL1, GDF2, GGT5, GLS2, GLYAT, GNAZ, GOT1, GPC3, GUCY1B1, H1-2, H1-3, H1-4, H1-5, H2AC12, H2AC18, H2AC19, H2AC21, H2AC4, H2AC7, H2AC8,
H2BC11, H2BC13, H2BC18, H2BC5, H3C13, H3C14, H3C15, H3C2, H4C1, H4C11, H4C12, H4C13, H4C14, H4C15, H4C16, H4C2, H4C3, H4C4, H4C5, H4C6, H4C8, H4C9, HAMP, HAND2, HAO1,
HELLS, HGF, HHIP, HJURP, HMGCL, HP, HPR, HSD11B1, HSD17B2, HSPB6, IGFBP1, IGFBP2, IGFBP3, IL33, IL6ST, INMT, ITGA9, KBTBD11, KIF23, KIFC1, LAMC3, LEPR, LONRF2, LUM, MAD2L1,
MAF1, MAMSTR, MARCO, MASP1, MAT1A, MAZ, MCM2, MCM3, MCM7, MDK, MFAP4, MFSD2A, MGST1, MKI67, MMP19, MMP9, MRGPRF, MROH1, MSTO1, MT1X, MT2A, MUC6, MXD3, MYL6B, MYLK,
NAMPT, NAXE, NCOA7, NGFR, NKD2, NNMT, NPR3, NRG1, NTN4, OLFM1, P3H2, PAFAH1B3, PCK1, PDE7B, PEG10, PLIN2, PLK1, PODN, POLA2, POLG, PROS1, PTGIR, RASGEF1B, RASL11A, RBMS3,
RECQL4, RGS2, RHOB, RND3, RPAP1, SCAMP3, SCP2, SELENOP, SEMA4G, SERPINA11, SERPING1, SHBG, SIGLEC10, SIGLEC11, SIGLEC16, SLC1A7, SLC4A4, SMC2, SMO, SNORC, SOCS2, SRPX, SSC5D, ST6GAL2, STAB2,
STEAP4, STIL, SUSD2, TAT, TBXA2R, TCIM, TIMD4, TK1, TMEM106C, TMEM221, TMEM45A, TONSL, TPX2, TRO, TTC36, TUBE1, TUBG1, UBE2C, VIPR1, XPO5, ZFP36, ZIC5, ZNF775

Gene list: PMC7863452-12920 2021 883 MOESM2 ESM.xls-SRG 23 HCC Vs 17 NT-GENENAME CASZ1
Study: PMC7863452
